Gene set: regulation of translational initiation (GO:0006446)
Species: Danio rerio
Database: FishEnrichr library GO Biological Process GeneRIF
Set type: genes linked to the term through PubMed papers that mention both

Genes (12):
eif3ha, ccnd1, dre-mir-430a-5, mef2ca, mos, cyp11a1.2, pkd2, eif2a, plk4, eif4ebp3l, dre-mir-430b-10, pkz
